Organism: Homo sapiens
Source: Alliance of Genome Resources disease annotations
Evidence codes: IEA electronic annotation; IEP expression pattern

Associated genes (5):
- ACHE (acetylcholinesterase (Yt blood group)): marker via orthology, IEA based on Ache (Rno)
- ADA (adenosine deaminase): marker via orthology, IEA based on Ada (Rno)
- BCHE (butyrylcholinesterase): marker via orthology, IEA based on Bche (Rno)
- F2 (coagulation factor II, thrombin): marker, IEP PMID:20002620; IEP PMID:18171258
- MBL2 (mannose binding lectin 2): marker, IEP PMID:19330263

Disease: leptospirosis
A primary bacterial infectious disease that involves systemic infection, has material basis in Leptospira, which is transmitted by contact with water, food, or soil containing urine from the infected animals. The infection has symptom jaundice, has symptom chills, has symptom fever, has symptom muscle pain, and has symptom hepatomegaly.
Identifier: DOID:2297
Synonyms: cane cutter fever; Fort Bragg fever; leptospira canicola infection; leptospira canicola infections; leptospiroses; leptospirosis canicola
Parent terms: is a primary bacterial infectious disease; is a Spirochaetales Infections; is a Gram-Negative Bacterial Infections
